Organism: Homo sapiens
Source: Harmonizome dataset HMDB Metabolites of Enzymes
Set type: metabolite
Association: protein-metabolite associations by manual literature curation
Measurement: association by literature curation

Genes (77):
PLA2G4A, CHKA, PTDSS1, PNPLA6, PLA2G15, PLA2G10, ATP9A, ATP8B2, ATP10D, ATP10B, PITPNA, APOA5, PLSCR1, PEBP4, PLA2G12A, PITPNM2, ABCB4, PLA2G4E, LRAT, CHPT1, PLA2G2A, PLD6, ATP11A, PLA2G2C, PLA2G4C,
PLD3, ATP10A, LYPLA1, PCYT1B, LPCAT3, ATP8A2, MOGAT2, PITPNM1, PLD1, PLA2G2E, PLA2G6, BDH1, PLA2G4D, PITPNM3, PLTP, PLA2G4F, ATP8A1, PEBP1, PLA2G2D, PLA2G5, PLD4, SGMS1, PCTP, ATP11C, PLSCR5,
PLA2G1B, PCYT1A, LPCAT2, PLA2G4B, PLB1, ATP8B3, PLD2, PLSCR3, LPCAT1, LCAT, CEPT1, SGMS2, SCGB1A1, PLA2G12B, PITPNB, PLSCR4, CLC, PLCD3, ARFGAP1, ATP11B, ATP8B4, PLSCR2, PLA2G3, PEMT, ATP8B1,
LYPLA2, PLA2G2F

Set: PC(16:0/22:0)
Link: http://www.hmdb.ca/metabolites/HMDB07985
